hsa-miR-580
Homo sapiens, Harmonizome dataset TargetScan Predicted Nonconserved microRNA Targets

microRNA 580. microRNAs (miRNAs) are short (20-24 nt) non-coding RNAs that are involved in post-transcriptional regulation of gene expression in multicellular organisms by affecting both the stability and translation of mRNAs. miRNAs are transcribed by RNA polymerase II as part of capped and polyadenylated primary transcripts (pri-miRNAs) that can be either protein-coding or non-coding. The primary transcript is cleaved by the Drosha ribonuclease III enzyme to produce an approximately 70-nt stem-loop precursor miRNA (pre-miRNA), which is further cleaved by the cytoplasmic Dicer ribonuclease to generate the mature miRNA and antisense miRNA star (miRNA*) products. The mature miRNA is incorporated into a RNA-induced silencing complex (RISC), which recognizes target mRNAs through imperfect base pairing with the miRNA and most commonly results in translational inhibition or destabilization of the target mRNA. The RefSeq represents the predicted microRNA stem-loop. [provided by RefSeq, Sep 2009] (NCBI Entrez Gene Database, 693165)

Link: http://www.targetscan.org/cgi-bin/targetscan/vert_70/targetscan.cgi?mirg=hsa-miR-580
Set type: microRNA
Association: target gene-microRNA associations predicted using nonconserved miRNA seed sequences
Measurement: association by computational motif search

Genes (556):
SYT14, NETO2, CROT, SLK, COMMD2, NECAB1, PUS7L, STAU1, NUSAP1, TBC1D8B, ATP6V0A4, CDH1, FBXO5, WDR33, CCDC102B, PPP2R2A, NSUN7, KCNMB3, DNAJB12, FSD1L, PCDHB14, PCK2, GLIPR1L1, GGCX, ZNF326,
ZNF100, SBSPON, MS4A2, TRUB2, CFHR3, TIAM1, CFI, SUMO2, FAM90A7, CAPN5, HSF2, IL20RA, FAM90A1, RNF11, AMBN, LRRTM3, RAD54B, ZNF239, SLC12A1, TSPY4, PLEKHA5, TSPY3, ZCCHC10, TERB2, SUMO4,
ZNF782, ZNF124, PDE1A, SPHKAP, BTAF1, TSPY1, RPL28, INSL4, ENO4, SPART, FNIP2, MME, SP100, SPI1, UBE4B, KIAA1143, STX7, NTRK2, DLST, HDIP1, ACTR3C, FLI1, FRY, EXTL2, PDP1,
TLR2, NHLRC3, JCAD, PDLIM5, PLET1, COL11A1, CNPY1, SULT1C4, COL5A2, CDH5, PAGR1, ZNF138, SLC6A2, YES1, CEBPG, EBLN2, CETN2, TAB2, CC2D2B, DOK1, SEC61A2, TSPY2, CR2, COPG1, ASPN,
IRS2, KLC4, SIAH1, SLC16A9, CYP4Z1, NEMF, NBPF14, NBPF15, DMD, SLCO3A1, GOPC, TTLL7, GDA, PWWP2A, PCSK1, DNAJC21, C2orf72, KIF5A, CHIT1, MEGF6, TRIM5, FNBP4, CPB1, MTO1, CALU,
SLC25A43, MAP4K5, TRHDE, OAZ2, NR1I2, HNMT, CD109, DSG3, PRSS16, CCDC179, EGLN3, MPPE1, SEC24D, SLC9C2, ZBTB11, VIRMA, SNTB2, DCP2, MAML1, RSKR, TXLNGY, TAX1BP1, PTCHD4, GTPBP3, CAMSAP2,
RPEL1, SLC46A1, INPP5F, STAG1, KRTAP27-1, VTA1, HIGD1A, C1S, PGGT1B, IQCE, TMEM218, ZNF266, PAPSS2, BANK1, MYH11, SELP, HS3ST5, NEK4, GHITM, COCH, PUS10, CTAGE6, NKIRAS1, ZSCAN31, SLC35F3,
TPRKB, RNF24, MTMR12, NSD2, PDE7A, PNPLA4, DEFB119, CNOT7, TMOD3, ANXA4, ZBTB24, PI15, SEC23B, CUL3, EPHA3, STK26, HTN1, PCYT1B, FYTTD1, RAB7A, FCHO2, ZMYM5, POU1F1, VSX1, VPS13A,
DISC1, BOLL, PDCD4, ASAH1, NBR1, PDE4DIP, CLCN6, EDIL3, TNFRSF11A, ZNF195, APOBEC3A, NUDT10, TAFA4, ESYT3, INHBE, TMEM167A, ANO4, NRSN1, PIEZO2, HECTD2, TXNRD3, ZNF268, SKA2, EPB41L2, PSG1,
CMTR2, FMN2, CYP39A1, C3AR1, PRH2, ST7, CIP2A, MYBL1, LGSN, PFAS, SCML2, LIX1, FAR2, RAB11FIP2, PRRG1, DNAJC25, NANS, ZCWPW2, TRANK1, MRPL42, DLG5, ELF1, PLEKHG7, ARL11, UHRF1,
HGF, EHHADH, LIN28B, RMDN2, ZNF84, BRMS1L, LUC7L2, RPE, PIWIL3, PCLO, ZNF518A, PIGX, SPINK7, PIGK, GYPE, GPATCH8, HSPA8, NEK1, RNMT, SEMA3C, AMOT, LINC01465, SLC60A1, EIPR1, ALS2,
TBX19, TUBGCP5, CCR9, UFD1, CFAP141, UBA52, POLR3E, ZNF563, CENPL, SERHL2, PAQR8, WAS, CD38, ANGPTL7, MAP4, NR4A2, ATAD2, FDFT1, SLAIN1, LRRK2, SENP7, KRTCAP3, PSMB9, SEPTIN7, ST18,
MTERF1, GYG1, ALKAL2, SS18L2, GATM, GPR156, NIPAL3, ARHGAP31, LRRC3, SEPTIN14, EPSTI1, PDCD1LG2, PYROXD1, CLDN1, ZNF586, TMEM182, ATP5MC3, MCM3AP, ITPR2, ERP29, EVI5, ADGRF1, SPATA16, C1D, CFAP91,
KMT5B, LEMD3, DNPH1, BMPR1A, MANEAL, MTHFD1, ZNF493, PTK7, OXCT1, PAG1, ZNF780A, IER2, USF3, KBTBD11, POPDC1, SYPL1, PTPN4, LEPROT, KIAA0232, NDUFS1, ARMH4, C5orf22, TADA2B, POLR2F, BOD1,
PUS7, GBE1, CHMP2B, GABRB3, CIMIP1, HBS1L, CCDC87, STATH, NR5A2, NDUFB5, TOMM70, SLC17A5, PHF23, KATNA1, IMPG2, PHF14, OTUD3, ZNF197, ZNF480, DPY19L3, CRISP3, CHSY1, UBE2F, CCDC33, SLCO1A2,
NLRP8, PSD3, ZNF619, SESTD1, DPP8, ANTXR2, SLC22A16, KRTDAP, SRSF2, SREK1, P2RY1, TBX22, CBLIF, DKK1, CDK5RAP2, ADIPOR2, LRRC19, THAP1, DORIP1, SRSF10, DYNLT3, LAMTOR3, TNN, IRF9, ZC3HC1,
GAPT, HDC, IPMK, CLTB, RGS5, CDH26, SLC45A2, OTOGL, HNRNPH3, MFAP5, CYP2U1, ZBTB1, NLRP5, WNT5A, CHRNG, GPR155, CYP7B1, ZC2HC1A, SLC26A2, ATF3, KIF20B, GNAQ, GID4, OSMR, NDRG3,
MYL12A, KLRD1, MUC17, CEP83, DSC3, ZNF721, PLP1, CCDC92, STXBP4, PRSS12, CXCL12, ZNF461, NKAIN1, EDAR, COQ2, EEPD1, EEIG2, PTGER2, PLPBP, ASCC3, TUBB8, C11ORF48, POGLUT2, INPP4A, DNAL1,
CHRNA7, GM2A, WIPF3, ZNF208, CHRFAM7A, CCDC144A, SNRNP48, C1orf52, TBK1, FRAS1, KLHL1, LIPG, HRH2, RLIG1, KANK1, FLG2, WNT2B, ZNF30, MAPK7, RBM4, CRPPA, CLDN16, MED31, LRCH1, SLFN5,
LOC100130705, CACNA1D, PNPLA8, ZWINT, MC2R, RFXAP, SMYD1, IFNA14, DBF4, ATG4C, FAM110B, GAGE1, UBXN2B, ABCA1, HS1BP3, ERVV-1, TMEM254, C9orf152, NRBP2, MRPS7, CACHD1, TXK, ANKS4B, OXR1, ZDHHC21,
ARGFX, LINC02872, ARL6IP5, HDAC8, ZDHHC7, LCA5, TPBG, KIAA1210, KLHL20, TVP23B, CSNK1G3, TVP23C, C2orf42, SLC6A14, PPIL6, LGR4, FBXW2, ARG2, SPAG8, TGFBR2, TNS3, PABPC4L, SCD, ARHGAP5, LOX,
SMC3, CDK14, NOX3, MCU, UPF3A, NPNT, OSBPL1A, ZNF709, DPH6, SDC2, NPAS3, CD226, NUP58, CFH, STARD8, E2F6, TRAPPC2, CD8A, HAS3, HAPLN3, SLC35F2, TULP4, SKI, IFNA5, TNK1,
MPZL2, IFNA7, VEPH1, ZNF365, STOX1, HIF1AN
